Organism: Homo sapiens
Source: Harmonizome dataset GeneSigDB Published Gene Signatures
Set type: PubMedID
Association: gene-PubMedID associations by PubMedID of publication reporting gene signature
Measurement: association by data aggregation

Genes (39):
- C1QA (complement C1q A chain)
- C1QC (complement C1q C chain)
- C2 (complement C2)
- C3AR1 (complement C3a receptor 1)
- CASP5 (caspase 5)
- CCL8 (C-C motif chemokine ligand 8)
- CCR1 (C-C motif chemokine receptor 1)
- CCRL2 (C-C motif chemokine receptor like 2)
- CD14 (CD14 molecule)
- CD163 (CD163 molecule)
- CD274 (CD274 molecule)
- CD74 (CD74 molecule)
- CD80 (CD80 molecule)
- CD86 (CD86 molecule)
- CSF1R (colony stimulating factor 1 receptor)
- CSF3R (colony stimulating factor 3 receptor)
- CXCL10 (C-X-C motif chemokine ligand 10)
- CXCL16 (C-X-C motif chemokine ligand 16)
- FCER1G (Fc epsilon receptor Ig)
- FCGR1A (Fc gamma receptor Ia)
- FCGR3B (Fc gamma receptor IIIb)
- ICAM1 (intercellular adhesion molecule 1)
- IFI6 (interferon alpha inducible protein 6)
- IFIT3 (interferon induced protein with tetratricopeptide repeats 3)
- IFNAR1 (interferon alpha and beta receptor subunit 1)
- IFNGR2 (interferon gamma receptor 2)
- IL18BP (interleukin 18 binding protein)
- IL1RN (interleukin 1 receptor antagonist)
- IRAK3 (interleukin 1 receptor associated kinase 3)
- MSR1 (macrophage scavenger receptor 1)
- PDCD1LG2 (programmed cell death 1 ligand 2)
- S100A9 (S100 calcium binding protein A9)
- SOD2 (superoxide dismutase 2)
- STAT1 (signal transducer and activator of transcription 1)
- TLR1 (toll like receptor 1)
- TLR2 (toll like receptor 2)
- TLR4 (toll like receptor 4)
- TLR8 (toll like receptor 8)
- VSIG4 (V-set and immunoglobulin domain containing 4)

Set: 19797726-Table2b
Study: PMID:19797726
Link: http://genesigdb.org/genesigdb/signaturedetail.jsp?signatureId=19797726-Table2b
